asphyxiating thoracic dystrophy
Mus musculus, Alliance of Genome Resources disease annotations

A bone development disease characterized by skeletal abnormalities and resulting in difficulty in breathing caused by mutations that result in ciliopathy.

Identifier: DOID:0050592
Synonyms: asphyxiating thoracic dystrophy (ATD); Jeune's syndrome; Jeune syndrome; Jeune thoracic dysplasia; Jeune thoracic dystrophy; short rib-polydactyly syndrome
Parent terms: is a polydactyly; is a syndrome; is a osteochondrodysplasia; is a Multiple Abnormalities
Child terms with annotated genes: short-rib thoracic dysplasia 18 with polydactyly (1); short-rib thoracic dysplasia 19 with or without polydactyly (1); asphyxiating thoracic dystrophy 1 (1); asphyxiating thoracic dystrophy 2 (1); asphyxiating thoracic dystrophy 3 (2); asphyxiating thoracic dystrophy 4 (1); asphyxiating thoracic dystrophy 5 (1); short-rib thoracic dysplasia 7 with or without polydactyly (1); short-rib thoracic dysplasia 10 with or without polydactyly (1); short-rib thoracic dysplasia 6 with or without polydactyly (1); short-rib thoracic dysplasia 13 with or without polydactyly (1); short-rib thoracic dysplasia 8 with or without polydactyly (1); short-rib thoracic dysplasia 11 with or without polydactyly (1); short-rib thoracic dysplasia 14 with polydactyly (1); short-rib thoracic dysplasia 9 with or without polydactyly (1)
Evidence codes: IEA electronic annotation; TAS traceable author statement

Associated genes (11):
- 4933427D14Rik (RIKEN cDNA 4933427D14 gene): implicated via orthology, IEA based on KIAA0753 (Hsa)
- Dync2h1 (dynein cytoplasmic 2 heavy chain 1): implicated via orthology, IEA based on DYNC2H1 (Hsa)
- Dync2li1 (dynein cytoplasmic 2 light intermediate chain 1): implicated via orthology, IEA based on DYNC2LI1 (Hsa)
- Dynlt2b (dynein light chain Tctex-type 2B): implicated via orthology, IEA based on DYNLT2B (Hsa)
- Fgf4 (fibroblast growth factor 4): implicated via orthology, IEA based on FGF4 (Hsa)
- Ift52 (intraflagellar transport 52): implicated via orthology, IEA based on IFT52 (Hsa)
- Ift80 (intraflagellar transport 80): implicated via orthology, IEA based on ift80 (Dre)
- Intu (inturned planar cell polarity protein): implicated via orthology, IEA based on INTU (Hsa)
- Nek1 (NIMA (never in mitosis gene a)-related expressed kinase 1): implicated via orthology, IEA based on NEK1 (Hsa)
- Smarcad1 (SNF2 related chromatin remodeling ATPase with DExD box 1): implicated, TAS (Smarcad1<tm1Gos>) PMID:22912419
- srt: implicated, TAS (srt) PMID:11818962

Further genes annotated to more specific terms (11):
2700049A03Rik Cep120 Dync2i1 Dync2i2 Ift140 Ift172 Ift43 Ift81 Ttc21b Wdr19 Wdr35
